DPF3 human tf ARCHS4 coexpression
Homo sapiens, Enrichr library ARCHS4 TFs Coexp

Set type: genes whose expression correlates most with the named gene across public RNA-seq samples
Resource: http://amp.pharm.mssm.edu/archs4

Genes (299):
TMEM52, C10orf71, PEBP4, HJV, MYL11, FYCO1, H1-9P, LRRC14B, SYNPO, ASB12, DHRS7C, LRRC30, CST13P, XIRP2, TNNI1, JPH2, SPEG, SAMD4A, DNAJB5, RP11-766F14.2, AC013461.1, ZBTB47, FHL1, HSPB6, TTLL8,
TMOD4, UCP3, PDLIM5, RP11-104H15.12, AMPD1, GOLGA6L10, MB, PRR30, CLCN1, CACNA1S, CKMT2, TNNC1, TNNT1, IDI2, DCAF6, CCDC63, PGAM2, DUSP13B, IL11RA, ATP1A2, RP11-294C11.11, SMTNL2, HSPB7, TRIM63, ASB10,
CAP2, POPDC2, CA3, PDLIM3, SUMO1P1, FHL3, C20orf141, NEB, PPP1R3A, GOLGA6L2, LDB3, COLGALT2, ASB2, ACTN3, SHISA4, ART3, ABRA, TNNC2, GARIN3, LMOD2, PLCD4, KIF1C, MYO18A, ANK1, CASQ1,
NRAP, DRICH1, AC130709.1, SPTB, XIRP1, GYS1, ASB11, WI2-1896O14.1, NMRK2, SEMA6C, STAC3, SPATA3, ATP2A2, GARIN6, GOLGA6L22, LRRC39, TBATA, ENO3, CIMAP1D, RP11-451G4.2, S100A1, RYR1, BPIFA3, AXDND1, ALPK2,
TRIM54, TNNI2, UBR3, SPEM2, MYBPC1, NT5C1A, RBM24, SGCD, ZYG11B, FBXO32, PDZRN3, MYOZ1, HSPB8, MYPN, CAND2, KLHL30, PYGM, MYF6, SRRM5, MAMSTR, USP2, KLHDC8A, ANKRD2, FILIP1, MYH7B,
SRL, MYL1, CKM, NDUFS1, TMEM38A, NEXN, POPDC1, RP11-483E23.2, MYH2, CTNNA3, MYO18B, RPL3L, MYOZ2, RYR2, ATP2A1, MYOM3, KLHL31, MATR3, TNNT3, MYADML2, CLIC5, PPDPFL, HHATL, SLC25A4, TPM2,
NFIX, MYL2, TRDN, PACSIN3, USP13, MYBPC2, FXYD1, POPDC3, MLIP, ZNF106, MYH7, ABLIM2, PHKA1, SMTNL1, UNC45B, LSMEM1, APOBEC2, SGCA, NFIC, H1-7, PPARGC1A, RHOBTB1, SPATA31E1, SYNPO2L, KLHL34,
ADSS1, RPL7P3, MSS51, BIN1, PERM1, MYLK2, LRRC20, CCDC185, PLAC1, ART1, CH17-472G23.4, TCAP, ACTN2, PROB1, GATA4, CSRP3, MFN2, NNT, TBC1D28, FBP2, COQ8A, DMD, SNTA1, PFKM, FILIP1L,
VGLL2, ANKRD23, CASQ2, DNAJB8, LRRC2, SCN4A, GPD1L, CACNG1, SGCG, MYOT, PTP4A3, MYL3, ALPK3, SMYD1, GARIN1B, ASB5, RP11-415I12.2, TXLNB, RP11-613H2.1, COX7A1, SORBS1, SLN, SYNPO2, PDE4DIP, PRKAG3,
CACNA2D1, DUSP26, RP11-457D20.2, FHOD3, FBXO40, SYPL2, SMCO1, KIF1B, WT1, OBSCN, FITM1, PRND, MYH1, LBX1, CES5AP1, AKAP1, MYOZ3, NRK, CACNB1, CAPN3, KCNJ12, FABP3, TTN, CORO6, DES,
SH3BGR, C22orf46P, PRSS42P, RP11-566K19.5, RP11-24M17.5, DDIT4L, HRC, TCEA3, KBTBD13, ACTA1, ADPRHL1, JPH1, GARIN5B, TRIM72, COX6A2, SMPX, FLNC, PLN, SVIL, PRKAA2, PFKFB1, CAV3, MYOM2, MAP4, AGL,
CMYA5, PLPP7, SPPL2C, RTN2, KLHL38, CFL2, DYRK1B, YIPF7, SYNM, MYLK3, TMCO5B, PGM1, MROH5, KLHL41, PPP1R3C, RP11-578F21.4, TACC2, DUSP29, GOLGA6L7, SPATA31F1, STYXL2, KBTBD12, KLHL40, SRPK3
